Curated Gene Ontology annotations of one organism (part 3 of 3)
Evidence codes: EXP inferred from experiment; IDA direct assay; IMP mutant phenotype; IPI physical interaction; ISS sequence or structural similarity; NAS non-traceable author statement; TAS traceable author statement

negative regulation of calcium ion transport into cytosol (biological process, GO:0010523)
- DRD2: involved in, IMP PMID:16159377

negative regulation of calcium-dependent ATPase activity (biological process, GO:1903611)
- CALD1: involved in, ISS

negative regulation of cell growth (biological process, GO:0030308)
- Q98SP9: involved in, ISS
- TGFB2: involved in, ISS

negative regulation of cell migration (biological process, GO:0030336)
- LOC100542772: involved in, ISS

negative regulation of cell population proliferation (biological process, GO:0008285)
- TGFB3: involved in, ISS
- LOC100542772: involved in, ISS
- Q98SP9: involved in, ISS
- TGFB2: involved in, ISS

negative regulation of cell proliferation involved in kidney development (biological process, GO:1901723)
- FLCN: involved in, ISS

negative regulation of cell-cell adhesion (biological process, GO:0022408)
- LOC100543835: involved in, ISS

negative regulation of cell-substrate adhesion (biological process, GO:0010812)
- SPOCK1: involved in, ISS

negative regulation of cholesterol storage (biological process, GO:0010887)
- LEPR: involved in, ISS
- Ob-R: involved in, ISS

negative regulation of chondrocyte proliferation (biological process, GO:1902731)
- BMPR1B: involved in, ISS

negative regulation of epithelial cell proliferation (biological process, GO:0050680)
- TGFB2: involved in, ISS

negative regulation of fatty acid biosynthetic process (biological process, GO:0045717)
- LEPR: involved in, ISS
- Ob-R: involved in, ISS

negative regulation of fibroblast proliferation (biological process, GO:0048147)
- cxcli2: involved in, ISS

negative regulation of gene expression (biological process, GO:0010629)
- LEPR: involved in, ISS
- SDC4: involved in, IMP PMID:24036479
- Q5I5K4: involved in, IMP PMID:24036479
- GPC1: involved in, IMP PMID:24036479
- GH: involved in, ISS
- Ob-R: involved in, ISS
- LOC100303681: involved in, ISS
- Q6QA54: involved in, IMP PMID:24036479

negative regulation of growth factor dependent skeletal muscle satellite cell proliferation (biological process, GO:1902727)
- SDC4: involved in, IMP PMID:24036479
- Q5I5K4: involved in, IMP PMID:24036479
- GPC1: involved in, IMP PMID:24036479
- Q6QA54: involved in, IMP PMID:24036479

negative regulation of insulin secretion (biological process, GO:0046676)
- IGFI (Insulin-like domain-containing protein): involved in, ISS

negative regulation of lipoprotein lipase activity (biological process, GO:0051005)
- ANGPTL3 (Angiopoietin-related protein 3): involved in, ISS

negative regulation of macrophage cytokine production (biological process, GO:0010936)
- TGFB3: involved in, ISS
- TGFB2: involved in, ISS

negative regulation of myoblast proliferation (biological process, GO:2000818)
- MSTN: involved in, IDA PMID:16750409

negative regulation of neuron projection development (biological process, GO:0010977)
- SPOCK1: involved in, ISS

negative regulation of ovarian follicle development (biological process, GO:2000355)
- LEPR: involved in, ISS
- Ob-R: involved in, ISS

negative regulation of peptide hormone secretion (biological process, GO:0090278)
- Q800U7 (G-protein coupled receptors family 1 profile domain-containing protein): involved in, IMP PMID:19540238
- DRD2: involved in, TAS PMID:19540238

negative regulation of phosphatidylinositol 3-kinase/protein kinase B signal transduction (biological process, GO:0051898)
- FLCN: involved in, ISS
- LOC100542772: involved in, ISS

negative regulation of satellite cell differentiation (biological process, GO:1902725)
- SDC4: involved in, IMP PMID:17575189; involved in, IMP PMID:24036479; involved in, IMP PMID:18602469
- Q5I5K4: involved in, IMP PMID:17575189; involved in, IMP PMID:24036479; involved in, IMP PMID:18602469
- GPC1: involved in, IMP PMID:17575189; involved in, IMP PMID:24036479
- MSTN: involved in, IDA PMID:16750409
- Q6QA54: involved in, IMP PMID:17575189; involved in, IMP PMID:24036479

negative regulation of skeletal muscle satellite cell proliferation (biological process, GO:1902723)
- SDC4: involved in, IMP PMID:17575189; involved in, IMP PMID:18602469
- Q5I5K4: involved in, IMP PMID:17575189; involved in, IMP PMID:18602469
- GPC1: involved in, IMP PMID:17575189
- MSTN: involved in, IDA PMID:16750409
- Q6QA54: involved in, IMP PMID:17575189

negative regulation of transcription by RNA polymerase II (biological process, GO:0000122)
- FLCN: involved in, ISS

nervous system development (biological process, GO:0007399)
- LOC100543835: involved in, ISS

neurogenesis (biological process, GO:0022008)
- SPOCK1: involved in, ISS

neuron apoptotic process (biological process, GO:0051402)
- GAPDH: involved in, ISS

neuron migration (biological process, GO:0001764)
- SPOCK1: involved in, ISS

ovarian follicle atresia (biological process, GO:0001552)
- LEPR: involved in, ISS
- Ob-R: involved in, ISS

ovarian follicle development (biological process, GO:0001541)
- Q98SP9: involved in, ISS

oviduct epithelium development (biological process, GO:0035846)
- GH: involved in, ISS
- LOC100303681: involved in, ISS

peptidyl-cysteine S-trans-nitrosylation (biological process, GO:0035606)
- GAPDH: involved in, ISS

phagocytosis (biological process, GO:0006909)
- LEP: involved in, ISS

phosphatidylinositol biosynthetic process (biological process, GO:0006661)
- CDS1: involved in, ISS

phospholipase C-activating G protein-coupled receptor signaling pathway (biological process, GO:0007200)
- P2RY1: involved in, ISS
- GNA11: involved in, IDA (has input UniProtKB:Q91086; has input UniProtKB:G1MWY7) PMID:8687401; involved in, IMP (has input UniProtKB:P10894; has input UniProtKB:Q00722; has input UniProtKB:Q00722-2; has input UniProtKB:Q00722-3) PMID:8519600

photoperiodism (biological process, GO:0009648)
- PRL: involved in, TAS PMID:19540238
- VIP: involved in, TAS PMID:19540238

phototransduction, visible light (biological process, GO:0007603)
- LOC100547373: involved in, ISS

podocyte development (biological process, GO:0072015)
- LOC100542772: involved in, ISS

positive regulation of DNA-templated transcription (biological process, GO:0045893)
- AHR: involved in, ISS
- TGFB3: involved in, ISS
- TGFBR1: involved in, ISS

positive regulation of SMAD protein signal transduction (biological process, GO:0060391)
- TGFB2: involved in, ISS

positive regulation of TOR signaling (biological process, GO:0032008)
- FLCN: involved in, ISS

positive regulation of apoptotic process (biological process, GO:0043065)
- FLCN: involved in, ISS

positive regulation of appetite (biological process, GO:0032100)
- LEPR: involved in, ISS
- Ob-R: involved in, ISS

positive regulation of calcium ion import (biological process, GO:0090280)
- AVPR1B: involved in, ISS

positive regulation of calcium ion transport into cytosol (biological process, GO:0010524)
- VIP: involved in, IDA PMID:16159377

positive regulation of canonical NF-kappaB signal transduction (biological process, GO:0043123)
- GAPDH: involved in, ISS

positive regulation of cardiac muscle cell apoptotic process (biological process, GO:0010666)
- ADRB1: involved in, ISS

positive regulation of cardioblast differentiation (biological process, GO:0051891)
- TGFB2: involved in, ISS

positive regulation of cartilage development (biological process, GO:0061036)
- BMPR1B: involved in, ISS
- BMPR2: involved in, ISS

positive regulation of cell adhesion mediated by integrin (biological process, GO:0033630)
- TGFB2: involved in, ISS

positive regulation of cell migration (biological process, GO:0030335)
- TGFBR2: involved in, ISS
- LOC100543835: involved in, ISS

positive regulation of cell population proliferation (biological process, GO:0008284)
- TGFB3: involved in, ISS
- TGFB2: involved in, ISS

positive regulation of collagen biosynthetic process (biological process, GO:0032967)
- TGFB3: involved in, ISS

positive regulation of endothelial cell proliferation (biological process, GO:0001938)
- TGFBR1: involved in, ISS

positive regulation of epithelial cell migration (biological process, GO:0010634)
- TGFB2: involved in, ISS

positive regulation of epithelial to mesenchymal transition (biological process, GO:0010718)
- TGFBR2: involved in, ISS
- TGFB3: involved in, ISS
- TGFB2: involved in, ISS

positive regulation of erythrocyte differentiation (biological process, GO:0045648)
- Q98SP9: involved in, ISS

positive regulation of estradiol secretion (biological process, GO:2000866)
- LEP: involved in, ISS

positive regulation of extrinsic apoptotic signaling pathway in absence of ligand (biological process, GO:2001241)
- Q98SP9: involved in, ISS

positive regulation of fatty acid oxidation (biological process, GO:0046321)
- LEPR: involved in, ISS
- Ob-R: involved in, ISS

positive regulation of female gonad development (biological process, GO:2000196)
- LEP: involved in, ISS

positive regulation of focal adhesion assembly (biological process, GO:0051894)
- SDC4: involved in, TAS PMID:24036479
- LOC100539811: involved in, TAS PMID:24036479
- Q5I5K4: involved in, TAS PMID:24036479
- LOC104910480: involved in, TAS PMID:24036479

positive regulation of gene expression (biological process, GO:0010628)
- LEPR: involved in, ISS
- SDC4: involved in, IMP PMID:24036479
- cxcli2: involved in, ISS (has input UniProtKB:F1NJ08; occurs in fibroblast; has input UniProtKB:P08023; occurs in fibroblast)
- LOC100543835: involved in, ISS
- opn4: involved in, TAS PMID:23453962
- Q5I5K4: involved in, IMP PMID:24036479
- ESR1: involved in, ISS
- ACTA2: involved in, ISS (has input UniProtKB:E1C3A6)
- GPC1: involved in, IMP PMID:24036479
- GH: involved in, ISS
- Ob-R: involved in, ISS
- TGFBR1: involved in, ISS
- LOC100303681: involved in, ISS
- Q6QA54: involved in, IMP PMID:24036479
- VIP: involved in, IDA PMID:9845667
- LOC100303693: involved in, ISS (has input UniProtKB:E1C3A6)

positive regulation of glycoprotein biosynthetic process (biological process, GO:0010560)
- VIP: involved in, IDA PMID:17045993

positive regulation of growth factor dependent skeletal muscle satellite cell proliferation (biological process, GO:1902728)
- GPC1: involved in, IMP PMID:24036479
- Q6QA54: involved in, IMP PMID:24036479

positive regulation of heart contraction (biological process, GO:0045823)
- TGFB2: involved in, ISS

positive regulation of inositol phosphate biosynthetic process (biological process, GO:0060732)
- AVPR1B: involved in, ISS

positive regulation of integrin biosynthetic process (biological process, GO:0045726)
- TGFB2: acts upstream of, ISS

positive regulation of interleukin-12 production (biological process, GO:0032735)
- LEP: involved in, ISS

positive regulation of interleukin-6 production (biological process, GO:0032755)
- LEP: involved in, ISS

positive regulation of lamellipodium assembly (biological process, GO:0010592)
- MSTN: involved in, ISS

positive regulation of luteinizing hormone secretion (biological process, GO:0033686)
- GNRH1: involved in, NAS PMID:1564423
- Q6GVR1: involved in, NAS PMID:1564423
- LEP: involved in, ISS

positive regulation of lymphocyte proliferation (biological process, GO:0050671)
- IL-18: involved in, ISS
- IL18: involved in, ISS

positive regulation of macrophage chemotaxis (biological process, GO:0010759)
- MSTN: involved in, ISS

positive regulation of neuron apoptotic process (biological process, GO:0043525)
- TGFB2: involved in, ISS

positive regulation of neuron projection development (biological process, GO:0010976)
- MCAM: involved in, ISS

positive regulation of peptide hormone secretion (biological process, GO:0090277)
- IGFI: involved in, ISS
- VIP: involved in, TAS PMID:9845667

positive regulation of phosphatidylinositol 3-kinase/protein kinase B signal transduction (biological process, GO:0051897)
- TGFB2: involved in, ISS

positive regulation of progesterone secretion (biological process, GO:2000872)
- LEP: involved in, ISS

positive regulation of protein catabolic process (biological process, GO:0045732)
- IGFI: involved in, ISS

positive regulation of protein localization to plasma membrane (biological process, GO:1903078)
- SDC4: involved in, IDA (occurs in skeletal muscle satellite cell; has input UniProtKB:G1N3E3) PMID:22660841; involved in, IDA (occurs in skeletal muscle satellite cell; has input UniProtKB:Q58J72; has input UniProtKB:G1N621) PMID:22272563; involved in, IMP (occurs in skeletal muscle satellite cell; has input UniProtKB:G1N621) PMID:21939780
- Q5I5K4: involved in, IDA (occurs in skeletal muscle satellite cell; has input UniProtKB:G1N3E3) PMID:22660841; involved in, IDA (occurs in skeletal muscle satellite cell; has input UniProtKB:G1N621; has input UniProtKB:Q58J72) PMID:22272563; involved in, IMP (occurs in skeletal muscle satellite cell; has input UniProtKB:G1N621) PMID:21939780

positive regulation of protein phosphorylation (biological process, GO:0001934)
- LEPR: involved in, ISS
- Ob-R: involved in, ISS

positive regulation of protein secretion (biological process, GO:0050714)
- TGFB2: involved in, ISS

positive regulation of protein tyrosine kinase activity (biological process, GO:0061098)
- SDC4: involved in, IDA (occurs in skeletal muscle satellite cell; has input UniProtKB:G1NJW1; has input UniProtKB:G1NJW4) PMID:22660841; involved in, IDA (occurs in skeletal muscle satellite cell) PMID:22272563
- Q5I5K4: involved in, IDA (occurs in skeletal muscle satellite cell; has input UniProtKB:G1NJW1; has input UniProtKB:G1NJW4) PMID:22660841; involved in, IDA (occurs in skeletal muscle satellite cell) PMID:22272563

positive regulation of receptor internalization (biological process, GO:0002092)
- LOC100542772: involved in, ISS

positive regulation of skeletal muscle satellite cell differentiation (biological process, GO:1902726)
- SDC4: involved in, IMP PMID:24036479
- Q5I5K4: involved in, IMP PMID:24036479
- GPC1: involved in, IMP PMID:17575189; involved in, IMP PMID:24036479
- Q6QA54: involved in, IMP PMID:17575189; involved in, IMP PMID:24036479

positive regulation of skeletal muscle satellite cell proliferation (biological process, GO:1902724)
- SDC4: involved in, IMP (occurs in skeletal muscle satellite cell) PMID:21939780
- Q5I5K4: involved in, IMP (occurs in skeletal muscle satellite cell) PMID:21939780
- GPC1: involved in, IMP PMID:17575189
- Q6QA54: involved in, IMP PMID:17575189

positive regulation of steroid biosynthetic process (biological process, GO:0010893)
- CGA: involved in, ISS

positive regulation of stress fiber assembly (biological process, GO:0051496)
- SDC4: involved in, TAS PMID:24036479
- Q5I5K4: involved in, TAS PMID:24036479

positive regulation of stress-activated MAPK cascade (biological process, GO:0032874)
- TGFB2: involved in, ISS

positive regulation of timing of catagen (biological process, GO:0051795)
- TGFB2: involved in, ISS

positive regulation of transcription by RNA polymerase II (biological process, GO:0045944)
- POU1F1: involved in, ISS
- Q98SP9: involved in, ISS

positive regulation of transforming growth factor beta receptor signaling pathway (biological process, GO:0030511)
- FLCN: involved in, ISS

positive regulation of tumor necrosis factor production (biological process, GO:0032760)
- LEP: involved in, ISS

positive regulation of type I interferon production (biological process, GO:0032481)
- GAPDH: involved in, ISS

positive regulation of type II interferon production (biological process, GO:0032729)
- IL-18: involved in, ISS
- IL18: involved in, ISS

positive regulation of urine volume (biological process, GO:0035810)
- HAS2: involved in, ISS

progesterone secretion (biological process, GO:0042701)
- Q98SP9: involved in, ISS

prolactin secretion (biological process, GO:0070459)
- PRKCA: involved in, TAS PMID:9845667
- PRL: involved in, TAS PMID:8902221
- DRD1: involved in, TAS PMID:19540238
- G1NQ48 (5-hydroxytryptamine receptor 2A): involved in, IMP PMID:19540238
- VIP: involved in, ISS; involved in, IDA PMID:12914535; involved in, TAS PMID:12535623

protein homooligomerization (biological process, GO:0051260)
- POPDC1: involved in, ISS

protein homotrimerization (biological process, GO:0070207)
- RHO: involved in, ISS

protein localization to Golgi apparatus (biological process, GO:0034067)
- ARL1: involved in, ISS

protein stabilization (biological process, GO:0050821)
- CLPS (Colipase): involved in, IMP (has input UniProtKB:A0MBZ6; has input UniProtKB:G1NFD3) PMID:23977086
- D5FQ08 (Colipase): involved in, IMP (has input UniProtKB:A0MBZ6; has input UniProtKB:G1NFD3) PMID:23977086
- GAPDH: involved in, ISS

proteoglycan biosynthetic process (biological process, GO:0030166)
- BMPR1B: involved in, ISS
- BMPR2: involved in, ISS

receptor clustering (biological process, GO:0043113)
- LOC100542772: involved in, ISS

regulation of TOR signaling (biological process, GO:0032006)
- FLCN: involved in, ISS

regulation of calcium ion transport into cytosol (biological process, GO:0010522)
- DRD1: NOT involved in, IMP PMID:16159377

regulation of cell population proliferation (biological process, GO:0042127)
- TGFB2: involved in, ISS

regulation of cell shape (biological process, GO:0008360)
- P2RY1: involved in, ISS

regulation of circadian sleep/wake cycle, sleep (biological process, GO:0045187)
- ADRB1: involved in, ISS

regulation of defecation (biological process, GO:2000292)
- DRD2: involved in, ISS

regulation of epithelial to mesenchymal transition (biological process, GO:0010717)
- TGFBR1: involved in, ISS

regulation of follicle-stimulating hormone secretion (biological process, GO:0046880)
- Q98SP9: involved in, ISS

regulation of gene expression (biological process, GO:0010468)
- TGFBR1: involved in, ISS

regulation of hormone biosynthetic process (biological process, GO:0046885)
- GNRH1: involved in, TAS PMID:7772235
- Q6GVR1: involved in, TAS PMID:7772235

regulation of peptide hormone secretion (biological process, GO:0090276)
- DRD1: involved in, NAS PMID:12535623; involved in, IMP PMID:19540238

regulation of pro-B cell differentiation (biological process, GO:2000973)
- FLCN: involved in, ISS

regulation of protein localization to plasma membrane (biological process, GO:1903076)
- SDC4: involved in, IMP (occurs in skeletal muscle satellite cell; has input UniProtKB:G1N621) PMID:23212449
- Q5I5K4: involved in, IMP (occurs in skeletal muscle satellite cell; has input UniProtKB:G1N621) PMID:23212449

regulation of signaling receptor activity (biological process, GO:0010469)
- CGA: involved in, ISS

regulation of stress fiber assembly (biological process, GO:0051492)
- SDC4: involved in, TAS (occurs in skeletal muscle satellite cell) PMID:22660841
- Q5I5K4: involved in, TAS (occurs in skeletal muscle satellite cell) PMID:22660841

regulation of transcription by RNA polymerase II (biological process, GO:0006357)
- Q98SP9: involved in, ISS

regulation of transforming growth factor beta2 production (biological process, GO:0032909)
- TGFB2: involved in, ISS

removal of superoxide radicals (biological process, GO:0019430)
- MB: involved in, ISS

renal water absorption (biological process, GO:0070295)
- HAS2: involved in, ISS

response to absence of light (biological process, GO:0009646)
- LOC100551128: involved in, ISS (part of pineal body; part of pinealocyte)

response to acadesine (biological process, GO:1904101)
- PRKAA2: involved in, ISS
- PRKAA1: involved in, ISS

response to alkaloid (biological process, GO:0043279)
- GNRH1: involved in, ISS (occurs in perikaryon)
- Q6GVR1: involved in, ISS (occurs in perikaryon)

response to antibiotic (biological process, GO:0046677)
- GUSB: involved in, ISS
- HSP90AA1: involved in, ISS

response to cold (biological process, GO:0009409)
- HSPA2 (Heat shock protein family A (Hsp70) member 2): involved in, ISS
- HSP90AA1: involved in, ISS
- HSPD1 (60 kDa heat shock protein, mitochondrial): involved in, ISS

response to dexamethasone (biological process, GO:0071548)
- SLC2A1 (Solute carrier family 2, facilitated glucose transporter member 1): involved in, ISS (occurs in myoblast)

response to electrical stimulus (biological process, GO:0051602)
- PRL: involved in, IMP PMID:19540238

response to growth hormone (biological process, GO:0060416)
- CHAT: involved in, ISS (occurs in cholinergic neuron; occurs in spinal cord)
- TH: involved in, ISS (occurs in brain)
- AKT1 (RAC-alpha serine/threonine-protein kinase): involved in, ISS

response to heat (biological process, GO:0009408)
- HSPA2: involved in, ISS
- HSP90AA1: involved in, ISS
- LOC100551071: involved in, ISS

response to hypoxia (biological process, GO:0001666)
- TGFB3: involved in, ISS

response to insulin (biological process, GO:0032868)
- SLC2A1: involved in, ISS (occurs in myoblast)

response to insulin-like growth factor stimulus (biological process, GO:1990418)
- IGFI: involved in, ISS
- AKT1: involved in, ISS

response to interleukin-1 (biological process, GO:0070555)
- P68498: involved in, IDA PMID:6208795

response to interleukin-18 (biological process, GO:0070673)
- IFNG: involved in, ISS

response to light stimulus (biological process, GO:0009416)
- opn4: involved in, TAS PMID:23453962
- GNRH1: involved in, TAS PMID:23453962
- Per3 (Period 3): involved in, NAS PMID:23453962
- Q6GVR1: involved in, TAS PMID:23453962
- LHB: involved in, TAS PMID:23453962
- CRY1 (Cryptochrome-1): involved in, NAS PMID:23453962

response to lipopolysaccharide (biological process, GO:0032496)
- P68498: involved in, IDA PMID:3099306

response to peptide hormone (biological process, GO:0043434)
- AVPR1B: involved in, ISS

response to phenylpropanoid (biological process, GO:0080184)
- LOC104909416: involved in, IDA PMID:25180257

response to progesterone (biological process, GO:0032570)
- TGFB3: involved in, ISS
- TGFB2: involved in, ISS

response to serotonin (biological process, GO:1904014)
- GNRH1: involved in, ISS (occurs in perikaryon)
- Q6GVR1: involved in, ISS (occurs in perikaryon)

response to wounding (biological process, GO:0009611)
- TGFB2: involved in, ISS

response to xenobiotic stimulus (biological process, GO:0009410)
- ARNT: involved in, ISS
- AHR: involved in, ISS

response to zinc ion (biological process, GO:0010043)
- CRIP1: involved in, ISS

retrograde transport, endosome to Golgi (biological process, GO:0042147)
- ARL1: involved in, ISS

roof of mouth development (biological process, GO:0060021)
- Q98SP9: involved in, ISS

salivary gland morphogenesis (biological process, GO:0007435)
- TGFB3: involved in, ISS
- TGFB2: involved in, ISS

signal transduction (biological process, GO:0007165)
- TGFB2: involved in, ISS

signaling (biological process, GO:0023052)
- TGFB2: involved in, ISS

skeletal muscle satellite cell migration (biological process, GO:1902766)
- SDC4: involved in, TAS PMID:24036479; involved in, IMP (occurs in skeletal muscle satellite cell) PMID:23212449
- Q5I5K4: involved in, TAS PMID:24036479; involved in, IMP (occurs in skeletal muscle satellite cell) PMID:23212449
- rhoA (RhoA): involved in, IMP (occurs in skeletal muscle satellite cell) PMID:23212449
- RHOA (Ras homolog family member A): involved in, IMP (occurs in skeletal muscle satellite cell) PMID:23212449

social behavior (biological process, GO:0035176)
- TH: involved in, ISS

toxin metabolic process (biological process, GO:0009404)
- ARL1: involved in, ISS

transforming growth factor beta receptor signaling pathway (biological process, GO:0007179)
- TGFB3: involved in, ISS
- TGFBR1: involved in, ISS
- TGFB2: involved in, ISS

vocalization behavior (biological process, GO:0071625)
- TH: involved in, ISS

wound healing (biological process, GO:0042060)
- cxcli2: involved in, ISS

wound healing, spreading of cells (biological process, GO:0044319)
- SDC4: involved in, IMP (occurs in skeletal muscle satellite cell) PMID:23212449
- Q5I5K4: involved in, IMP (occurs in skeletal muscle satellite cell) PMID:23212449
- rhoA: involved in, IMP (occurs in skeletal muscle satellite cell) PMID:23212449
- RHOA: involved in, IMP (occurs in skeletal muscle satellite cell) PMID:23212449

Organism: Meleagris gallopavo
